microRNA set: vacuolar proton-transporting V-type ATPase, V0 domain (GO:0000220)
Species: Homo sapiens
Database: miEAA, GO Annotations indirect mature

microRNAs (67):
- hsa-let-7b-5p
- hsa-miR-1-3p
- hsa-miR-1226-3p
- hsa-miR-1250-3p
- hsa-miR-130a-3p
- hsa-miR-130b-3p
- hsa-miR-140-3p
- hsa-miR-148b-3p
- hsa-miR-1827
- hsa-miR-1915-3p
- hsa-miR-26b-5p
- hsa-miR-301a-3p
- hsa-miR-301b-3p
- hsa-miR-30a-3p
- hsa-miR-30d-3p
- hsa-miR-30e-3p
- hsa-miR-3177-3p
- hsa-miR-3195
- hsa-miR-335-5p
- hsa-miR-3606-3p
- hsa-miR-3609
- hsa-miR-3622a-5p
- hsa-miR-3661
- hsa-miR-3666
- hsa-miR-3942-3p
- hsa-miR-3942-5p
- hsa-miR-421
- hsa-miR-423-3p
- hsa-miR-4263
- hsa-miR-4295
- hsa-miR-4305
- hsa-miR-4316
- hsa-miR-4433a-5p
- hsa-miR-4433b-5p
- hsa-miR-454-3p
- hsa-miR-4640-3p
- hsa-miR-4648
- hsa-miR-4703-5p
- hsa-miR-4726-3p
- hsa-miR-4735-5p
- hsa-miR-513a-3p
- hsa-miR-513c-3p
- hsa-miR-548aa
- hsa-miR-548ah-5p
- hsa-miR-548ap-3p
- hsa-miR-548az-5p
- hsa-miR-548n
- hsa-miR-548t-3p
- hsa-miR-548t-5p
- hsa-miR-564
- hsa-miR-5692a
- hsa-miR-576-5p
- hsa-miR-631
- hsa-miR-634
- hsa-miR-6756-5p
- hsa-miR-6764-5p
- hsa-miR-6766-5p
- hsa-miR-6809-5p
- hsa-miR-6832-3p
- hsa-miR-6840-3p
- hsa-miR-6863
- hsa-miR-744-5p
- hsa-miR-769-3p
- hsa-miR-8485
- hsa-miR-877-5p
- hsa-miR-92b-5p
- hsa-miR-95-5p
